Organism: Saccharomyces cerevisiae S288C
Source: Alliance of Genome Resources disease annotations
Evidence codes: IEA electronic annotation

Associated genes (5):
- CYB5 (Cyb5p): implicated via orthology, IEA based on cytb-5.1 (Cel)
- GTT2 (glutathione transferase GTT2): implicated via orthology, IEA based on GSTT1 (Hsa)
- MET12 (methylenetetrahydrofolate reductase (NAD(P)H) MET12): implicated via orthology, IEA based on MTHFR (Hsa)
- MET13 (methylenetetrahydrofolate reductase (NAD(P)H) MET13): implicated via orthology, IEA based on MTHFR (Hsa)
- PYK2 (pyruvate kinase PYK2): implicated via orthology, IEA based on PKLR (Hsa)

Further genes annotated to more specific terms (288):
BPT1, FRE7, AIP1, MUP1, RPL35B, RPS17A, HSH155, RPS19B, GPM1, VMA21, ESA1, UBC9, SSA1, BDF2, FRE1, GRE3, ATG7, HDA1, VPS33, RAS2, PUS2, RPS19A, HHO1, RAS1, VRP1,
IRA2, SAH1, YAP1802, YHR022C, AOS1, YJL163C, HAM1, RET3, MHT1, FRE5, RPL2B, EMP70, ERG24, APL5, RPL18B, RAD10, SRO77, RPS10B, UIP5, HEM1, ADE3, PAH1, USB1, LAS17, PGI1,
TSR2, ZWF1, RPL2A, PGK1, CDC21, LHS1, GTR2, ERG12, NPL3, HXK2, MUP3, UBP12, EMP47, MPH1, PTP3, GLT1, RRP4, LTE1, RSR1, ARC40, MSN5, RPS14A, HRD3, HEM2, BIG1,
PLC1, RIM15, GSH1, BOR1, ACT1, CTA1, RPS24A, RAD1, DAL80, MRL1, BPH1, RPL35A, CBF5, TSR1, RPS7A, RPL27A, GPM2, PGA3, RPS28B, DNL4, VPS1, MAD1, YCF1, RPS17B, TRE1,
GLR1, RAD51, HBS1, RPL27B, RPS26B, RPL5, OST6, NGK1, YOR289W, BET4, VMA2, AIM33, SYO1, RPS22A, SSH1, RPS28A, RPS15, YKE4, FOL2, JHD1, TPK2, MEP3, TUB2, CCA1, STE6,
SET2, SOD2, SMF3, TPK1, RAD57, RPS14B, GSH2, APL6, ADK2, ALO1, SME1, RDH54, POL3, YKU80, MIS1, CTS2, HEM25, RPS22B, RPL11B, GRX5, RPS10A, RPL15A, RPS20, MEC1, RAD26,
SSA4, SLX1, APC2, EMP46, COT1, GAT1, NUP2, TIF6, ZRC1, GPM3, SNT1, ECM14, SSC1, YPR1, PTP1, BNI1, RPL26A, TUB3, MSY1, GUA1, SIZ1, IRA1, TUB1, RPS27A, DBR1,
TEL1, NAM2, SEC61, IDP2, RPL10, MIP1, THI7, FAA2, CDC42, GZF3, SRO7, IDP1, FRE8, STE4, RPL18A, AIM14, TSC10, RIA1, DBF4, PRE3, EMI2, DFR1, PEP7, RAD54, COY1,
YJR096W, SMF1, VPS70, SEC23, TOP2, RPL33B, STE11, ULP2, ADK1, JAC1, YAP1801, SSA3, DNF3, SPS1, RPS29B, HMX1, UNG1, BAS1, MEP1, SMF2, CTT1, STT3, CYC7, CUP9, RPS0B,
PUS1, HEM3, PEP4, GCY1, GLK1, RPS27B, HXK1, MYO1, CYC8, RPS0A, ATM1, TMN2, NUP100, SRP54, PRP8, ECM10, TEP1, CCC2, RPL26B, FIP1, RPL11A, SRP68, NUP145, RPS7B, BDF1,
RPD3, RPL15B, IDP3, TRE2, RPL33A, SCH9, GAL10, RPS26A, HSP104, SSA2, VPS45, DIS3, ADP1, RPS24B, SDO1, SFA1, HSP78, CYC1, RPS29A, PUP1, NUP116, MEP2, PKC1, BEM1, RAD3,
AAH1, OST3, EST2, TPI1, UBA2, HNT3, DOT1, TPK3, CBR1, GPI16, NFI1, YPK3, SPT14

Disease: hematopoietic system disease
A disease of anatomical entity that has material basis in hematopoietic cells.
Identifier: DOID:74
Synonyms: Blood Disease; blood diseases; blood disorder; blood dyscrasia; disease of haematopoietic system; disease of hematopoietic system
Parent terms: is a disease of anatomical entity; is a Hemic and Lymphatic Diseases
Child terms with annotated genes: Kabuki syndrome (1); pancytopenia (1); blood coagulation disease (78); anemia (122); Rh isoimmunization (3); blood group incompatibility (3); bone marrow disease (125); blood protein disease (44); polycythemia (8); Hematologic Neoplasms (136); leukocyte disease (77)
